# proton binding

Organism: Mus musculus
Source: Gene Ontology annotations
Aspect: molecular function
Evidence codes: ISS sequence or structural similarity; NAS non-traceable author statement

Binding to proton.

Complexes and other annotated entities (3):
- Sodium:potassium-exchanging ATPase complex, FXYD2 variant: enables, NAS PMID:24688018
- NMDA receptor complex, GluN1-GluN2B: enables, ISS
- NMDA receptor complex, GluN1-GluN2A-GluN2B: enables, ISS

Identifier: GO:1901691
Synonyms: hydrogen ion binding
Parent terms: is a cation binding
